GO term: tRNA dimethylallyltransferase activity
Species: Caenorhabditis elegans
Database: Gene Ontology annotations
Description: Catalysis of the reaction: adenosine(37) in tRNA + dimethylallyl diphosphate = N(6)-dimethylallyladenosine(37) in tRNA + diphosphate.
Identifier: GO:0052381
Synonyms: dimethylallyl-diphosphate:tRNA dimethylallyltransferase activity; tRNA N6-adenosine-37 dimethylallyltransferase activity
Parent terms: is a transferase activity, transferring alkyl or aryl (other than methyl) groups; is a catalytic activity, acting on a tRNA
Aspect: molecular function
Evidence codes: IBA biological aspect of ancestor; IEA electronic annotation; ISS sequence or structural similarity

Genes annotated directly (1):
- gro-1 (C2H2-type domain-containing protein): enables, IEA; IBA; ISS PMID:11560893
